microRNA set: negative regulation of 1-phosphatidylinositol-4-phosphate 5-kinase activity (GO:0090217)
Species: Mus musculus
Database: miEAA, GO Annotations indirect mature

microRNAs (4):
- mmu-miR-590-3p
- mmu-miR-124-3p
- mmu-miR-324-3p
- mmu-miR-758-3p
